mismatched DNA binding
Nakaseomyces glabratus CBS 138, Gene Ontology annotations

Binding to a double-stranded DNA region containing one or more mismatches.

Identifier: GO:0030983
Synonyms: mispair binding; mispaired DNA binding
Parent terms: is a double-stranded DNA binding
Aspect: molecular function
Evidence codes: IEA electronic annotation

Genes annotated directly: enables, IEA (10):
CAGL0A03498g, CAGL0J05500g, CAGL0F02167g, CAGL0I03586g, CAGL0L13002g, CAGL0M01980g, CAGL0K08932g, CAGL0F07733g, CAGL0G08129g, MSH2
